positive regulation of inhibitory synapse assembly
Gallus gallus, Gene Ontology annotations

Any process that activates or increases the frequency, rate or extent of inhibitory synapse assembly.

Identifier: GO:1905704
Synonyms: positive regulation of inhibitory synapse formation; up regulation of inhibitory synapse assembly; up regulation of inhibitory synapse formation; up-regulation of inhibitory synapse assembly; up-regulation of inhibitory synapse formation; upregulation of inhibitory synapse assembly
Parent terms: is a positive regulation of synapse assembly; is a regulation of inhibitory synapse assembly
Regulates: positively regulates inhibitory synapse assembly
Aspect: biological process
Evidence codes: IEA electronic annotation; ISS sequence or structural similarity

Genes annotated directly (1):
- SEMA4D (semaphorin 4D): involved in, IEA; ISS
